Organism: Homo sapiens
Source: ChEA3 tissue library, urinary
Content: genes co-expressed with the factor in samples of this tissue

Co-expressed genes (300):
ANTKMT, ZNF784, TAF6L, ENDOG, DGCR2, TMEM129, C8orf82, SPATA2L, SLC33A2, NR2F6, CHLSN, ZNF358, C1orf122, TUSC1, MAF1, RFNG, GPR137, ENKD1, SELENOO, GAA, SHARPIN, FBXL15, CDIPT, GTPBP6, PIK3R2,
SLC38A10, FAM234A, IRF2BP1, FBXW5, BTBD2, MYPOP, CPTP, ATG4D, ALG12, PDF, MED16, HACL2, SLC25A1, SLC2A4RG, CAMSAP3, TMUB1, MRPL41, TSR3, YIPF2, EVI5L, ABHD17A, GNA11, GPAA1, BSG, AC018755.16,
ZNF524, LMF2, VPS37C, OGFR, FLYWCH2, PIGQ, GPS1, EEFSEC, PEX10, UBXN6, TMEM187, KIAA2013, ABHD16B, PPP1R16A, CYC1, RNF208, ECI1, CCDC106, REPIN1, MOSPD3, CTBP1, NEURL2, ZFPL1, TMEM115, ABCD1,
TRAPPC6A, TCEA2, LRRC24, RAB40C, SDF4, DGCR6L, PGAP6, POLRMT, TPGS1, CSNK1G2, POLR2E, COMTD1, MVB12A, SIRT6, SLC25A6, STK11, BRAT1, TPRN, PTGES2, FAAP100, RING1, BAD, NAGLU, PRDX2, GIPC1,
AGPAT2, STX10, NAPA, JOSD2, NUDT8, RASSF7, CUEDC1, PAOX, ZER1, ZNF580, FKBP8, CYBA, HMG20B, INTS15, THAP4, NUDT16L1, MCAT, CASKIN2, NFKBIL1, RNF187, REEP6, TLE5, GET4, INO80B, MAP2K2,
USF2, NAPRT, MZT2B, MEPCE, MAP3K11, SH3GL1, ZGPAT, ZBTB22, GPKOW, YIF1A, PRKAR1B, RHOT2, GNB2, PEMT, ARSA, RABAC1, SPSB3, AKT1S1, TMEM259, CRB3, ZNHIT2, ZNF579, INTS1, FZR1, TMED1,
PTDSS2, DNPH1, LOC440461, PEX11G, NOXA1, ECSIT, HEXIM2, WDR18, DOHH, CORO1B, MPND, DYNC2I2, XAB2, SDHAF1, PHETA1, CCDC22, SART1, SSNA1, TMEM175, ARHGAP39, CHMP1A, MLST8, CLPTM1, ABHD8, BBLN,
SPHK2, ZNF513, BCAT2, ARAF, PRR5, ADCK5, PIAS4, HSPBP1, GLI4, MED25, MACROD1, PSKH1, ARF5, COPE, NRTN, TRIR, CCDC61, GALK1, ATP5F1D, TEKTIP1, MLF2, ATP13A1, TMEM161A, FAM174C, AIP,
MRPL43, NR1H2, ZNF865, NDUFB7, ROGDI, ARRDC1, FIZ1, ISOC2, GPX4, RNF31, MLLT1, BORCS8-MEF2B, PLD3, OXLD1, SCYL1, CISD3, LMAN2, HDAC10, MPG, SDR39U1, FBXW9, TRADD, RNH1, SLC39A3, SCRIB,
AURKAIP1, NDUFV1, NELFB, WBP1, PPP1R26, FRAT1, TUT1, URAHP, ZFYVE19, TMEM160, ZNF787, ESRRA, MAEA, LRP5, UCK1, TUBGCP2, TSEN34, PFKL, C16orf86, RNF224, TUFM, METRNL, ZC3H3, PPP1CA, MIGA2,
ALDH16A1, HSF1, CTC-429P9.4, KEAP1, TP53I13, PPP6R1, NDUFS8, DGAT1, MPST, CLCN7, GUK1, FAM222A, RBM42, ZDHHC8, HDHD3, MXD4, FUZ, MRPL4, SLC75A1, ALKBH7, TMEM250, LRPAP1, TST, IKBKGP1, NDUFA11,
RELL2, TTYH3, AMDHD2, IL17RC, VPS37D, TRABD, CDC34, TMEM238, KLHL22, SNTA1, NUDT18, MRPS26, ADAT3, TAB1, AGPAT1, DPP7, WRNIP1, SLC25A10, RAB11B, TOR2A, SERTAD3, ZNF446, OTUD5, ZNF672, PCSK4

Transcription factor: ZNF837 (zinc finger protein 837)
